Organism: Homo sapiens
Source: Harmonizome dataset HMDB Metabolites of Enzymes
Set type: metabolite
Association: protein-metabolite associations by manual literature curation
Measurement: association by literature curation

Genes (34):
- PNLIPRP1 (pancreatic lipase related protein 1)
- APOE (apolipoprotein E)
- CD36 (CD36 molecule (CD36 blood group))
- CES1 (carboxylesterase 1)
- PNLIP (pancreatic lipase)
- MTTP (microsomal triglyceride transfer protein)
- CEL (carboxyl ester lipase)
- MOGAT3 (monoacylglycerol O-acyltransferase 3)
- CPT1A (carnitine palmitoyltransferase 1A)
- PNPLA3 (patatin like domain 3, 1-acylglycerol-3-phosphate O-acyltransferase)
- LIPG (lipase G, endothelial type)
- DGAT1 (diacylglycerol O-acyltransferase 1)
- MGLL (monoglyceride lipase)
- LPL (lipoprotein lipase)
- APOA5 (apolipoprotein A5)
- LIPC (lipase C, hepatic type)
- PLB1 (phospholipase B1)
- PNPLA4 (patatin like domain 4, phospholipase and triacylglycerol lipase)
- APOA4 (apolipoprotein A4)
- P4HB (prolyl 4-hydroxylase subunit beta)
- MOGAT2 (monoacylglycerol O-acyltransferase 2)
- PNLIPRP2 (pancreatic lipase related protein 2 (gene/pseudogene))
- MOGAT1 (monoacylglycerol O-acyltransferase 1)
- APOA1 (apolipoprotein A1)
- CPT1B (carnitine palmitoyltransferase 1B)
- LIPA (lipase A, lysosomal acid type)
- APOB (apolipoprotein B)
- APOC3 (apolipoprotein C3)
- DGAT2 (diacylglycerol O-acyltransferase 2)
- CPT2 (carnitine palmitoyltransferase 2)
- LIPF (lipase F, gastric type)
- LIPE (lipase E, hormone sensitive type)
- CETP (cholesteryl ester transfer protein)
- SLC27A1 (solute carrier family 27 member 1)

Gene list: TG(14:0/18:3(9Z,12Z,15Z)/18:3(6Z,9Z,12Z))
Link: http://www.hmdb.ca/metabolites/HMDB42767
